Organism: Mus musculus
Source: miEAA, NPInter mature

microRNAs (2):
mmu-miR-182-5p, mmu-miR-96-5p

microRNA set: Tagln3
